Gene set: TSC1-TSC2 complex
Species: Homo sapiens
Database: Enrichr library Jensen COMPARTMENTS
Set type: proteins located in a subcellular compartment
Resource: http://compartments.jensenlab.org/

Genes (149):
- ACOT13 (acyl-CoA thioesterase 13)
- AKT1 (AKT serine/threonine kinase 1)
- AKT1S1 (AKT1 substrate 1)
- AKT3 (AKT serine/threonine kinase 3)
- ATIC (5-aminoimidazole-4-carboxamide ribonucleotide formyltransferase/IMP cyclohydrolase)
- AXIN1 (axin 1)
- BBS10 (Bardet-Biedl syndrome 10)
- BBS9 (Bardet-Biedl syndrome 9)
- BECN1 (beclin 1)
- BEX3 (brain expressed X-linked 3)
- CAMKK2 (calcium/calmodulin dependent protein kinase kinase 2)
- CASKIN1 (CASK interacting protein 1)
- CCL24 (C-C motif chemokine ligand 24)
- CCND1 (cyclin D1)
- CD68 (CD68 molecule)
- CDC16 (cell division cycle 16)
- CDK2 (cyclin dependent kinase 2)
- CDKN1B (cyclin dependent kinase inhibitor 1B)
- CNTN4 (contactin 4)
- CTNNB1 (catenin beta 1)
- CTSK (cathepsin K)
- DDIT4 (DNA damage inducible transcript 4)
- DDIT4L (DNA damage inducible transcript 4 like)
- DEPDC5 (DEP domain containing 5, GATOR1 subcomplex subunit)
- DEPTOR (DEP domain containing MTOR interacting protein)
- DOCK7 (dedicator of cytokinesis 7)
- EEF2 (eukaryotic translation elongation factor 2)
- EFNA5 (ephrin A5)
- EGF (epidermal growth factor)
- EIF4E (eukaryotic translation initiation factor 4E)
- EIF4EBP1 (eukaryotic translation initiation factor 4E binding protein 1)
- EIF4G1 (eukaryotic translation initiation factor 4 gamma 1)
- EIF4H (eukaryotic translation initiation factor 4H)
- EMX1 (empty spiracles homeobox 1)
- EREG (epiregulin)
- EZR (ezrin)
- FAM161B (FAM161 centrosomal protein B)
- FBXO45 (F-box protein 45)
- FBXW5 (F-box and WD repeat domain containing 5)
- FH (fumarate hydratase)
- FLCN (folliculin)
- FLT4 (fms related receptor tyrosine kinase 4)
- FNIP2 (folliculin interacting protein 2)
- FOXO1 (forkhead box O1)
- GFAP (glial fibrillary acidic protein)
- GRB10 (growth factor receptor bound protein 10)
- GRM5 (glutamate metabotropic receptor 5)
- HMGCR (3-hydroxy-3-methylglutaryl-CoA reductase)
- HSA-MIR-136-5P
- HSA-MIR-142-5P
- HSA-MIR-215-5P
- HSA-MIR-378A-3P
- IGF1 (insulin like growth factor 1)
- IGF1R (insulin like growth factor 1 receptor)
- INS (insulin)
- IRS1 (insulin receptor substrate 1)
- KANTR (KANTR integral membrane protein)
- KCTD1 (potassium channel tetramerization domain containing 1)
- LRPAP1 (LDL receptor related protein associated protein 1)
- MAP2K1 (mitogen-activated protein kinase kinase 1)
- MAP2K7 (mitogen-activated protein kinase kinase 7)
- MAP4K3 (mitogen-activated protein kinase kinase kinase kinase 3)
- MAPK3 (mitogen-activated protein kinase 3)
- MAPKAP1 (MAPK associated protein 1)
- MBOAT4 (membrane bound ghrelin O-acyltransferase MBOAT4)
- MEN1 (menin 1)
- MITF (melanocyte inducing transcription factor)
- MLANA (melan-A)
- MLST8 (MTOR associated protein MLST8)
- MSN (moesin)
- MTOR (mechanistic target of rapamycin kinase)
- MYCBP2 (MYC binding protein 2)
- NF1 (neurofibromin 1)
- NF2 (NF2, moesin-ezrin-radixin like (MERLIN) tumor suppressor)
- NFE2L1 (NFE2 like bZIP transcription factor 1)
- NFYA (nuclear transcription factor Y subunit alpha)
- NGDN (neuroguidin)
- NOTCH2NLA (notch 2 N-terminal like A)
- NSUN5 (NOP2/Sun RNA methyltransferase 5)
- OGG1 (8-oxoguanine DNA glycosylase)
- OXTR (oxytocin receptor)
- PATJ (PATJ crumbs cell polarity complex component)
- PAX8 (paired box 8)
- PCDH10 (protocadherin 10)
- PCDH19 (protocadherin 19)
- PHLDB1 (pleckstrin homology like domain family B member 1)
- PIK3CA (phosphatidylinositol-4,5-bisphosphate 3-kinase catalytic subunit alpha)
- PIRT (phosphoinositide interacting regulator of transient receptor potential channels)
- PKD1 (polycystin 1, transient receptor potential channel interacting)
- PKHD1 (PKHD1 ciliary IPT domain containing fibrocystin/polyductin)
- POMC (proopiomelanocortin)
- PPP1R15A (protein phosphatase 1 regulatory subunit 15A)
- PPP2CA (protein phosphatase 2 catalytic subunit alpha)
- PPP4R3A (protein phosphatase 4 regulatory subunit 3A)
- PRCC (proline rich mitotic checkpoint control factor)
- PRR5 (proline rich 5)
- PRR5L (proline rich 5 like)
- PTCRA (pre T cell antigen receptor alpha)
- PTEN (phosphatase and tensin homolog)
- RAB26 (RAB26, member RAS oncogene family)
- RAB40AL (RAB40A like)
- RABEP1 (rabaptin, RAB GTPase binding effector protein 1)
- RAC2 (Rac family small GTPase 2)
- RALGAPA2 (Ral GTPase activating protein catalytic subunit alpha 2)
- RALGAPB (Ral GTPase activating protein non-catalytic subunit beta)
- RAP1GAP (RAP1 GTPase activating protein)
- RB1CC1 (RB1 inducible coiled-coil 1)
- RBFOX3 (RNA binding fox-1 homolog 3)
- RDX (radixin)
- RHEB (Ras homolog, mTORC1 binding)
- RHEBL1 (RHEB like 1)
- RHOA (ras homolog family member A)
- RICTOR (RPTOR independent companion of MTOR complex 2)
- RNF170 (ring finger protein 170)
- RPS6 (ribosomal protein S6)
- RPS6KA1 (ribosomal protein S6 kinase A1)
- RPS6KB1 (ribosomal protein S6 kinase B1)
- RPS6KB2 (ribosomal protein S6 kinase B2)
- RPTOR (regulatory associated protein of MTOR complex 1)
- RRAGA (Ras related GTP binding A)
- RRAGB (Ras related GTP binding B)
- RRAGC (Ras related GTP binding C)
- RRAGD (Ras related GTP binding D)
- SH3BP4 (SH3 domain binding protein 4)
- SIX3 (SIX homeobox 3)
- SLAMF1 (signaling lymphocytic activation molecule family member 1)
- SMUG1 (single-strand-selective monofunctional uracil-DNA glycosylase 1)
- ST7 (suppression of tumorigenicity 7)
- STAT3 (signal transducer and activator of transcription 3)
- STK11 (serine/threonine kinase 11)
- SYP (synaptophysin)
- TBC1D7 (TBC1 domain family member 7)
- TBR1 (T-box brain transcription factor 1)
- TCOF1 (treacle ribosome biogenesis factor 1)
- TFAP4 (transcription factor AP-4)
- TFE3 (transcription factor binding to IGHM enhancer 3)
- TIPE1 (TNF alpha induced protein 8 like 1)
- TNS1 (tensin 1)
- TP53 (tumor protein p53)
- TRAF7 (TNF receptor associated factor 7)
- TSC1 (TSC complex subunit 1)
- TSC2 (TSC complex subunit 2)
- UBE3A (ubiquitin protein ligase E3A)
- ULK1 (unc-51 like autophagy activating kinase 1)
- USP6 (ubiquitin specific peptidase 6)
- VEGFA (vascular endothelial growth factor A)
- VEGFC (vascular endothelial growth factor C)
- VEGFD (vascular endothelial growth factor D)
- ZNF189 (zinc finger protein 189)
